Gene list: DENDRITE CYTOPLASM
Species: Homo sapiens
Database: Enrichr library COMPARTMENTS Curated 2025
Set type: proteins located in a subcellular compartment
Resource: https://compartments.jensenlab.org/Search

Genes (9):
CDKL5, GRIK3, HIP1R, LLGL1, LRRK2, METAP2, SOD1, UHMK1, ZC3H14
